Transcription factor: Taf10 (TATA-box binding protein associated factor 10)
Species: Mus musculus
Database: TFLink, small- and large-scale evidence

Targets (754):
1810024B03Rik, 4930503L19Rik, 4930519P11Rik, 4933406P04Rik, 9430069I07Rik, Aaas, Abca13, Abcb8, Abcd2, Abraxas1, Acbd5, Acsf3, Acsl3, Adam17, Adcy10, Adcy7, Adnp, Adra1a, Adrm1, Aff1, Agk, Aip, Ak2, Alas1, Alg3,
Alkbh2, Alkbh3, Alyref2, Amdhd2, Angpt1, Angptl8, Ankle2, Ankrd13a, Ankrd13c, Ankrd40, Ano7, Anp32a, Anp32e, Anxa2, Aoah, Ap2b1, Apbb1ip, Apoc2, Arap1, Arhgap35, Arhgdia, Arhgef7, Arid1a, Arrdc3, Asb15,
Asph, Atg101, Atg14, Atp1a3, Atp1b1, Atp8a1, Aurkaip1, B2m, B4galt7, Bbc3, Bbof1, Bbs1, BC051142, Bcl2, Bclaf1, Bcr, Blvra, Bms1, Bola1, Brf2, Brix1, Btnl9, Bud13, C130050O18Rik, Calm1,
Calm2, Calm3, Calr, Camkk2, Card6, Casp3, Casp8, Ccdc107, Ccdc77, Ccdc88a, Ccnc, Ccnd3, Ccng1, Ccny, Cd274, Cd44, Cd53, Cd68, Cd69, Cdc123, Cdc50a, Cdca7, Cdk2, Cdk5rap1, Cdkal1,
Cdkl4, Cebpa, Cebpz, Cenpw, Cep104, Cep192, Cep57l1, Cfap126, Cfap298, Cfap54, Cfp, Chchd2, Chdh, Chmp2a, Cirsr, Clec12a, Cltc, Cnbp, Cnot7, Col15a1, Commd2, Copg1, Cops7b, Cops8, Coq2,
Coq4, Cox14, Cox15, Cpsf1, Csnk1g3, Cst3, Cstf2t, Ctbp2, Ctdsp1, Ctnnb1, Cul4a, Cwc27, Cx3cr1, Cxcr3, Cyp51, Cytip, Dab2ip, Dapk3, Dapp1, Dbi, Dcakd, Dclre1c, Dcp1a, Ddc, Ddx55,
Dele1, Dennd4b, Dffb, Dgat1, Dhodh, Dhrs11, Dhrs7b, Dhrs9, Dhx16, Dhx30, Dhx38, Diaph2, Dip2a, Dmap1, Dmwd, Dnajb14, Dnajc10, Dnlz, Dnmt3l, Dock10, Dock8, Dpy19l4, Dus1l, Dus2, Dusp12,
E2f8, Eapp, Ecd, Ece2, Edc4, Eef1akmt4, Eif2a, Eif2b5, Eif3a, Eif3g, Eif4a1, Eif5b, Elk3, Elmo1, Eme2, Endou, Epn1, Ercc6l, Eri1, Erich1, Erp27, Esyt2, Evi5, Ewsr1, Exosc4,
Fam110a, Fam149b, Fam222b, Fam43a, Fam8a1, Fastkd5, Fbxl4, Fbxw2, Fbxw8, Fdps, Fdx2, Fech, Fermt3, Fkbp15, Flot1, Fnta, Fos, Foxred2, Frat2, Frg1, Frmd4a, Frs3, Fut8, Fyco1, Galnt3,
Gas2, Gas7, Gatc, Gbp11, Gclm, Gfm2, Ggnbp1, Ggt1, Git2, Glipr1, Glrx3, Gls, Gm10699, Gm20715, Gm26938, Gm37240, Gpat3, Gpatch3, Gpld1, Gpr107, Gpr141, Gpr155, Grcc10, Grn, Gtf2a1,
Gtf2a2, Gtf2b, Gtf3c5, Gucd1, Guf1, H1f1, H1f2, H1f3, H1f4, H1f5, H2-Q4, H2-Q7, H2ac11, H2ac12, H2ac13, H2ac15, H2ac18, H2ac20, H2ac22, H2ac23, H2ac4, H2ac6, H2ac7, H2ac8, H2ax,
H2bc12, H2bc18, H2bc21, H2bc22, H2bc3, H2bc4, H2bc7, H2bc9, H3c1, H3c2, H4c1, Hal, Haus5, Hcar2, Helq, Hepacam2, Hes1, Hes6, Hgsnat, Hhex, Hist1h2ap, Hmga1, Hnrnpa0, Hnrnpc, Hoxa7,
Hoxa9, Hp, Hps6, Hs2st1, Hspa9, Hus1, Icam2, Id1, Idi1, Ifngr1, Ifrd1, Ift57, Igf2bp3, Ighg2b, Ighg2c, Ighj1, Ighj2, Ighmbp2, Il16, Il21r, Il6ra, Insr, Ints14, Ints6, Iqce,
Irag2, Irf2bp2, Isca1, Isg20, Ist1, Itga2b, Itgb5, Itgb7, Junb, Kbtbd4, Kcnq3, Kctd5, Kdm5a, Kdm5b, Kdm5c, Kifc1, Klhdc4, Klhl20, Klhl23, Klhl3, Kmt2a, Kmt2d, Kmt5b, Knl1, Kras,
Krcc1, Krr1, Lamtor5, Lemd2, Lhx1, Lig1, Lin54, Lmnb1, Lmo7, Lratd2, Lrig2, Lrrc24, Lrrc40, Lrrc8d, Lrrk1, Lsm8, Lss, Ly6c2, Lyar, Lyrm1, Lzic, Madd, Mafg, Mapkapk3, Mbd3,
Mcee, Mcm3ap, Mcph1, Mcpt8, Mctp1, Med6, Mettl17, Mgrn1, Mideas, Misfa, Mitd1, Mknk2, Mmp19, Mmp8, Mnat1, Mphosph10, Mrpl1, Mrpl21, Mrpl22, Mrpl3, Mrpl30, Mrpl39, Mrpl44, Mrpl48, Mrpl52,
Mrpl58, Mrps18c, Mrps31, Mrps34, Msh6, Mtg1, Mtmr9, Mttp, Mylk, Mynn, Naa25, Naaa, Nampt, Nbeal2, Ncam1, Ncbp2, Ncbp2as2, Ncf1, Ncoa4, Ndufa12, Ndufa5, Ndufa7, Ndufa9, Ndufaf1, Ndufaf7,
Ndufc2, Ndufs3, Ndufs7, Nek9, Neurl3, Nfil3, Nfkb2, Ngp, Niban2, Nmnat1, Nmt1, Nol10, Nop16, Nop56, Nosip, Nras, Nsa2, Nsl1, Nsun5, Nuggc, Odad1, Odf2l, Oit3, Opa1, Or10aa1,
Osbpl6, P2rx1, P2rx3, P2ry6, Papln, Pard3, Parg, Patz1, Pcdh7, Pcid2, Pcyt2, Pdcd4, Pex1, Pex3, Pfn1, Pgk1, Pgm2, Picalm, Piezo1, Pigb, Pigl, Pigq, Pik3c2g, Plek, Plekha2,
Plgrkt, Plpp1, Pmel, Poldip3, Polg, Polg2, Polm, Polr1b, Polr1f, Polr2m, Polr3a, Pop4, Ppia, Ppil1, Ppp1cc, Ppp1r15b, Ppp1r18, Ppp2r5e, Ppp6r3, Ppt1, Prdm11, Prdx1, Prkag1, Prkag2, Prrg2,
Prtn3, Psap, Psen2, Psmc1, Psmd3, Psmg3, Pten, Ptges, Ptk2, Ptma, Ptpn7, Ptpre, Pygo2, Qser1, Rab11a, Rab21, Rab26, Rabggta, Rad1, Rad23a, Rad54l2, Ralgds, Raly, Rapsn, Rarg,
Rars1, Rasa1, Rasgrp2, Rassf2, Rbak, Rbbp5, Rbks, Rbm34, Rbm38, Rbm47, Rbm48, Rbm8a, Rbpj, Rbsn, Rcor1, Rdh14, Rdm1, Recql5, Rfx5, Rfx7, Rgl2, Rgs18, Rhbdd3, Rhob, Rhobtb1,
Rin2, Rnf11, Rnf123, Rnf149, Rnf151, Rnf169, Rnpep, Ro60, Rpe, Rpl10, Rpl14, Rpl18, Rpl26, Rpl36, Rpl37, Rplp1, Rps11, Rps12, Rps2, Rps28, Rrp36, Rsbn1, Rsrp1, Rwdd4a, S100a2,
S100a8, Sap30bp, Sar1b, Scamp3, Scrib, Scrt1, Sdf2l1, Sec22c, Sec24a, Secisbp2, Selenof, Sema4a, Sema4d, Serp1, Serpinf1, Serping1, Sesn1, Setd1b, Sfr1, Sfswap, Sgip1, Sgsm1, Ski, Skp1, Sla,
Slc11a1, Slc15a3, Slc15a4, Slc16a6, Slc26a11, Slc27a2, Slc28a2, Slc2a3, Slc37a3, Slc38a2, Slc39a14, Slc39a3, Slc45a4, Slc4a1ap, Slc8b1, Slc9a1, Smad3, Smarcd2, Smg6, Smg8, Smn1, Snrnp200, Snrnp27, Snrpd3, Sos2,
Sp3, Spdye4b, Sphk2, Spns1, Spp1, Srek1ip1, Srsf7, Ssb, Stard6, Stfa1, Stx16, Stx18, Styk1, Sucla2, Sucnr1, Sumf1, Supt7l, Syf2, Syne2, Synpo, Sypl1, Taco1, Taf11, Taf12, Taf13,
Taf6l, Tal1, Tapbp, Tars2, Tatdn3, Tax1bp1, Tbata, Tbc1d9b, Tbpl1, Tchp, Tdrd3, Tecpr1, Tefm, Tent5a, Tex14, Tex2, Tfeb, Thbs4, Tial1, Tifab, Timm23, Tle1, Tle4, Tm9sf1, Tm9sf4,
Tma16, Tmem179b, Tmem229b, Tmem242, Tmsb4x, Tnf, Tnfrsf14, Tnfsf14, Tnpo1, Tob2, Tomm22, Tomm6, Top2a, Trabd, Trap1, Trappc11, Trappc3l, Trbv1, Triap1, Trim80, Triobp, Trip4, Trmo, Trmt10a, Trp53rkb,
Trub2, Tsc22d2, Tsen15, Tspan32, Tspoap1, Ttc39d, Ttc4, Ttc5, Tti2, Txndc9, Txnl1, Txnl4b, Tyrobp, Ubb, Ube2e2, Ube2j2, Ublcp1, Ubox5, Ubr4, Uchl5, Ufsp1, Ulk2, Unc5a, Upf3a, Usp28,
Utp14b, Vps37a, Vps50, Vps51, Vps9d1, Vsir, Wdfy1, Wdr18, Wdr36, Wdr48, Wdr5, Wdr70, Wnt10b, Wtap, Xkr8, Yipf2, Zbtb14, Zbtb49, Zbtb9, Zc3h10, Zc3h12a, Zc3hc1, Zdhhc4, Zfp236, Zfp276,
Zfp560, Zfp740, Zfp91, Zkscan8
